Organism: Caenorhabditis elegans
Source: Gene Ontology annotations
Aspect: biological process
Evidence codes: IBA biological aspect of ancestor; IEA electronic annotation

Genes annotated directly (1):
- rfc-3 (Replication factor C subunit 3): involved in, IEA

Genes annotated directly: involved in, IBA (5):
- mcm-3 (DNA replication licensing factor MCM3)
- mcm-4 (DNA replication licensing factor mcm-4)
- mcm-7 (DNA replication licensing factor MCM7)
- pold-2 (putative DNA polymerase delta small subunit)
- R04F11.3 (DNA polymerase delta subunit 3)

Further genes annotated to more specific terms (6):
lig-1 pcn-1 psf-1 pole-3 pole-1 K07C5.3

GO term: DNA strand elongation involved in DNA replication
The process in which an existing DNA strand is extended by activities including the addition of nucleotides to the 3' end of the strand, complementary to an existing template, as part of DNA replication.
Identifier: GO:0006271
Synonyms: DNA replication elongation
Parent terms: is a DNA strand elongation; part of DNA-templated DNA replication
Child terms with annotated genes: leading strand elongation (3); lagging strand elongation (2); DNA strand elongation involved in cell cycle DNA replication (1)
